# G protein-coupled enkephalin receptor activity

Organism: Sus scrofa
Source: Gene Ontology annotations
Aspect: molecular function
Evidence codes: IBA biological aspect of ancestor; IEA electronic annotation

Combining with an enkephalin, and transmitting the signal across the membrane by activating an associated G-protein. A enkephalin is a pentapeptide (Tyr-Gly-Gly-Phe-Met or Tyr-Gly-Gly-Phe-Leu) involved in regulating nociception in the body.

Genes annotated directly (1):
- OPRD1 (opioid receptor delta 1): enables, IEA; IBA

Identifier: GO:0038046
Parent terms: is a G protein-coupled opioid receptor activity; is a G protein-coupled peptide receptor activity
